GOBP_ORGANELLE_FISSION
Homo sapiens, MSigDB 2026.2.Hs, GO biological process

organelle fission

Exact source: GO:0048285

Members (479):
AAAS, ABRAXAS1, ABRAXAS2, ACOT8, ACOX1, AKAP8, AKAP8L, ANAPC11, ANAPC15, ANAPC5, ANAPC7, ANKLE1, ANKLE2, ANKRD31, ANKRD53, ANLN, APC, ARHGEF10, ASZ1, ATM, AURKA, AURKB, AURKC, BAG6, BANF1,
BAZ1B, BCCIP, BECN1, BIRC5, BMP4, BMP7, BNIP3, BOD1, BORA, BRCA2, BRDT, BRIP1, BRME1, BROX, BTBD18, BTC, BUB1, BUB1B, BUB3, C11orf65, C14orf39, C1orf146, C9orf78, CATSPERZ, CAV2,
CCDC61, CCDC66, CCDC8, CCDC86, CCNA1, CCNB1, CCNB1IP1, CCSAP, CD28, CDC14A, CDC14B, CDC14C, CDC16, CDC20, CDC23, CDC25C, CDCA2, CDCA8, CDK1, CDK5RAP2, CDT1, CENPA, CENPC, CENPE, CENPF,
CENPI, CENPS, CENPX, CEP192, CEP85, CEP97, CHAMP1, CHEK1, CHEK2, CHFR, CHMP1A, CHMP1B, CHMP2A, CHMP2B, CHMP3, CHMP4A, CHMP4B, CHMP4BP1, CHMP4C, CHMP5, CHMP6, CHMP7, CLASP1, CLASP2, CNTD1,
CORO1C, CRYZL2P-SEC16B, CTDP1, CUL3, CUL7, CUL9, CYP26B1, CYRIB, DAPK3, DCAF13, DCN, DCTN2, DDB1, DDHD1, DDX4, DIS3L2, DLGAP5, DMC1, DMRT1, DNM1L, DNMT3L, DRD3, DRG1, DUSP1, DYNC1H1,
DYNC1I1, DYNC1I2, DYNC1LI1, DYNLL1, DYNLL2, DYNLRB1, DYNLRB2, DYNLT1, DYNLT3, EDN1, EDN3, EGF, EME1, EME2, EML3, EML4, EPGN, EPS8, ERCC4, EREG, ESPL1, FANCD2, FANCM, FBXO43, FBXO47,
FBXO5, FBXW5, FIGNL1, FIRRM, FIS1, FLNA, FMN2, FOXJ2, FOXJ3, GDAP1, GEN1, GOLGA2, GSK3B, GTPBP8, H3-3A, H3-3B, H3-5, H3-7, H3Y1, H3Y2, HASPIN, HFM1, HNRNPU, HORMAD1, HORMAD2,
HSF2BP, HSF5, HSPA1A, HSPA1B, HSPA2, IGF1, IGF2, IHO1, IK, IL1A, IL1B, INCENP, INF2, ING2, INO80, INS, INSR, IRGM, KANSL1, KANSL3, KASH5, KAT2B, KAT5, KATNB1, KCTD19,
KDR, KIF11, KIF14, KIF15, KIF18A, KIF18B, KIF20B, KIF22, KIF23, KIF25, KIF2A, KIF2C, KIF3B, KIF4A, KIF4B, KIFC1, KLHDC3, KLHDC8B, KLHL22, KMT5A, KNL1, KNSTRN, KNTC1, KPNB1, L3MBTL1,
LCMT1, LRP5, LRRK2, LSM14A, M1AP, MAD1L1, MAD2L1, MAD2L1BP, MAD2L2, MAEL, MAJIN, MAP10, MAP9, MAPK15, MAPRE1, MAPT, MARCHF5, MARF1, MCU, MEI1, MEI4, MEIKIN, MEIOB, MEIOC, MEIOSIN,
MFF, MIEF1, MIEF2, MIS12, MISO1, MISP, MIURF, MKI67, MLH3, MND1, MOS, MOV10L1, MRE11, MROH1, MSH4, MSH5, MTFP1, MTFR1, MTFR1L, MTFR2, MUL1, MUS81, MYBL1, MYO19, MZT1,
NANOS2, NAT9, NCAPD2, NCAPD3, NCAPG, NCAPG2, NCAPH, NCAPH2, NDC80, NDE1, NDEL1, NEK2, NIPBL, NME6, NPM2, NPR2, NSFL1C, NSL1, NSMCE2, NUDC, NUF2, NUMA1, NUP62, NUSAP1, OBSL1,
OOEP, OPA1, ORC4, P3H4, PDGFB, PDGFRB, PDXP, PEX11A, PEX11B, PEX11G, PEX19, PGAM5, PHF13, PHIP, PIBF1, PIN1, PINK1, PINX1, PKMYT1, PLCB1, PLK1, PPARG, PPP1CC, PPP1R9B, PPP2R2D,
PRAP1, PRC1, PRDM9, PRICKLE1, PRKN, PRMT5, PRP4K, PSMA8, PSMC3IP, PSRC1, PTEN, PTTG1, PTTG2, PTTG3P, RAB11A, RAB24, RACGAP1, RAD1, RAD21, RAD50, RAD51, RAD51AP1, RAD51B, RAD51C, RAD51D,
RAD54B, RAD54L, RALA, RALBP1, RAN, RANGRF, RB1, RBM46, RCC1, REC8, REDIC1, REEP3, REEP4, RGCC, RHOA, RIPOR2, RMDN1, RMI1, RNF212, RNF212B, RPL10L, RRS1, SEC16B, SEH1L, SFR1,
SGO1, SGO2, SHCBP1L, SHOC1, SIRT1, SIRT2, SIRT7, SKA1, SKA2, SKA3, SKP1, SLC25A31, SLC25A46, SLC2A8, SLX4, SMARCA5, SMC1A, SMC2, SMC3, SMC4, SPAG5, SPAST, SPATA22, SPC24, SPC25,
SPDL1, SPDYA, SPICE1, SPIDR, SPIRE1, SPIRE2, SPO11, STAG1, STAG2, STAG3, STAT2, STRA8, SUN1, SWI5, SYCE1, SYCE1L, SYCE2, SYCE3, SYCP1, SYCP2, SYCP3, TAF1L, TDRD12, TDRD9, TDRKH,
TENT4A, TERB1, TERB2, TESMIN, TEX11, TEX12, TEX14, TEX15, TEX19, TGFA, TGFB1, TMCC1, TMEM135, TNF, TOM1L1, TOM1L2, TOP2A, TOP2B, TOP6BL, TPR, TPX2, TRIM75, TRIP13, TTK, TTN,
TUBB8, TUBG1, TUBG2, UBE2C, UBE2I, UBE2S, UBR2, UBXN2B, UCP2, UHRF1, USP16, USP44, VPS35, VPS4A, VPS4B, WAPL, WASHC5, WEE2, WIPI1, WRAP73, XRCC3, ZCWPW1, ZNF207, ZNF541, ZSCAN21,
ZSWIM7, ZW10, ZWILCH, ZWINT
